microRNA set: SRGAP3
Species: Homo sapiens
Database: miEAA, NPInter precursor

microRNAs (8):
hsa-mir-107 hsa-mir-137 hsa-mir-32 hsa-mir-411 hsa-mir-448 hsa-mir-451a hsa-mir-98 hsa-mir-99a
